# Johnston organ

Organism: Drosophila melanogaster
Source: Alliance of Genome Resources curated wild-type expression

Compound chordotonal organ of antennal segment 2 involved in hearing (Gopfert and Robert, 2002), direction-sensitive wind detection (Yorozu et al., 2009) and gravitaxis (Kamikouchi et al., 2009). The actin-filament rich basal tips of the Johnston's organ scolopidia connect to the inner surface of antennal segment 2, and the apical tips connect to the hook of antennal segment 3 (Gopfert and Robert, 2002). Its sensory neurons (Johnston's organ neurons or JONs) are connected to the Johnston's organ nerve (Kamikouchi et al., 2006), and predominantly innervate the antennal mechanosensory and motor center (AMMC). There are 477 +/- 24 cell bodies, arranged in a bowl shape lying vertically with the 'top' facing the lateral side, and forming a ring around the antennal nerve (Kamikouchi et al., 2006). JONs connecting to opposing sides of the hook are alternatively stimulated by stretching or compression according to the hook's oscillatory movement (Gopfert and Robert, 2002).

Genes expressed here (38):
- Arr2 (Arrestin 2): (adult stage, RNA in situ) PMID:22939627
- ato (atonal): (prepupal stage, transcript expression) PMID:8324823; (third instar larval stage, RNA in situ) PMID:9716538; 4 more
- Atpalpha (Na pump alpha subunit): (adult stage, immunohistochemistry) PMID:23248276
- Bmcp (bmcp): (adult stage, RNA in situ) PMID:22939627
- CAP (CAP): (adult stage, immunohistochemistry) PMID:23293294
- cato (cousin of atonal): (third instar larval stage, RNA in situ) PMID:10772796
- Cep164 (centrosomal protein 164): (pupal stage, in situ reporter) PMID:36669498; (pupal stage, immunohistochemistry) PMID:36669498; 2 more
- Cep89 (Centrosomal protein 89kDa): (pupal stage, immunohistochemistry) PMID:36669498; (adult stage, in situ reporter) PMID:36669498; 2 more
- CG13133 (uncharacterized protein): (adult stage, RNA in situ) PMID:22939627
- CG32373 (uncharacterized protein): (adult stage, RNA in situ) PMID:22939627
- CG8086 (uncharacterized protein): (adult stage, RNA in situ) PMID:22939627
- chn (charlatan): (third instar larval stage, immunohistochemistry) PMID:21762412
- Dhc93AB (Dynein heavy chain at 93AB): (adult stage, RNA in situ) PMID:22939627
- Dnaaf3 (Dynein axonemal assembly factor 3): (adult stage, in situ reporter) PMID:34553759
- Dnaaf4 (Dynein axonemal assembly factor 4): (adult stage, RNA in situ) PMID:22939627
- E(spl)m2-BFM (Enhancer of split m2, Bearded family member): (third instar larval stage, RNA in situ) PMID:10903170
- elav (embryonic lethal abnormal vision): (adult stage, RNA in situ) PMID:3127258
- fru (fruitless): (adult stage, in situ reporter) PMID:15211467
- Gbeta76C (G protein beta subunit 76C): (adult stage, RNA in situ) PMID:22939627
- iav (inactive): (adult stage, in situ reporter) PMID:20543979
- Ir75d (Ionotropic receptor 75d): (adult stage, RNA in situ) PMID:22939627
- mir-263b (mir-263b stem loop): (adult stage, RNA in situ) PMID:18184361
- nan (nanchung): (pupal stage, in situ reporter) PMID:20543979
- neur (neuralized): (larval stage, in situ reporter) PMID:11091078; (pupal stage, in situ reporter) PMID:11091078
- nompC (no mechanoreceptor potential C): (adult stage, immunohistochemistry) PMID:20543979; (pharate adult stage, RNA in situ) PMID:10744543
- nrv2 (nervana 2): (adult stage, immunohistochemistry) PMID:23248276
- Os-C (Os-C): (adult stage, RNA in situ) PMID:22939627
- Rh3 (Rhodopsin 3): (adult stage, RNA in situ) PMID:22939627
- Rh6 (Rhodopsin 6): (adult stage, RNA in situ) PMID:22939627
- scrib (scribble): (adult stage, RNA in situ) PMID:12930751
- sens (senseless): (third instar larval stage, immunohistochemistry) PMID:10975525
- trpl (transient receptor potential-like): (adult stage, RNA in situ) PMID:22939627
- twy (twitchy): (pupal stage, in situ reporter) PMID:36669498; (adult stage, immunohistochemistry) PMID:36669498; 2 more
- Ubr3 (Ubr3 ubiquitin ligase): (pupal stage, immunohistochemistry) PMID:27331610
- unc-4 (unc-4): (adult stage, in situ reporter) PMID:32216875
- Wdr92 (WD repeat domain 92): (pupal stage, in situ reporter) PMID:29743191
- wtrw (water witch): (adult stage, RNA in situ) PMID:22939627
- yuri (yuri gagarin): (adult stage, in situ reporter) PMID:16594976

Identifier: FBbt:00004178
Synonyms: JO; Johnston's organ
Parent terms: is a antennal segment 2 sense organ; is a internal compound sense organ; is a auditory sense organ; is a adult chordotonal organ
